Organism: Homo sapiens
Source: ChEA3 tissue library, retina
Content: genes co-expressed with the factor in samples of this tissue

Co-expressed genes (300):
MTCO3P30, AC006499.7, RP11-134E15.1, RP11-285A15.1, RP11-132J14.3, RP11-18B3.3, H2BC1, RP11-638D14.1, TIMM9P1, COPS5P1, TRBV21OR9-2, CTD-2501O3.2, CTD-2200P10.3, LIPN, TRAJ58, RP4-612B18.3, MTND4P19, AC018892.8, AC093084.1, TNP1, PAX4, RP11-438O11.1, RP11-265B8.5, RPL7L1P3, LRRC4,
OR1X5P, OR1X1P, TSPO2, RP11-375N9.2, DDX10P2, MED15P7, SAP18P1, DPRXP3, NUTF2P5, RP11-356M17.1, RP11-241N4.2, RP1-128M12.3, GP9, AF003529.2, FGF6, S100A12, AL591704.9, OR2V2, RP11-436P7.1, RP5-884C9.3, RP11-193H5.9, SIGLEC21P, AC092638.2, RP11-453O22.1, AC098817.5,
CDY20P, AC007967.4, HLA-DQB3, IGHVII-49-1, RP11-272G22.1, RP11-759F5.1, CTB-83J4.3, RP3-378P9.1, KRT18P35, FAM197Y1P, AC011233.2, CTD-3093B17.2, RP11-370P15.1, AC005626.3, IGHVIII-26-1, RP11-109F19.1, GU182343.1, USP9YP6, MTCO2P32, RP11-762J3.1, TRAV4, RP11-529G21.3, DNAJA1P1, RP11-397K18.1, OR5H2,
RP11-366M4.18, RP11-793H4.1, RP11-19P22.6, OR4A21P, OR5H7P, RP11-622A1.1, RP11-275N1.3, FAM166AP9, XAGE1A, U82671.8, RP11-187E13.3, AC018880.1, LILRP2, OR2J3, SPANXN5, IGKV3-25, ZACNP1, RP5-1024G6.9, OR1A1, HNRNPA1P51, RP11-115A15.4, OR7E163P, RFPL4AP6, CTB-23I7.3, AC009263.2,
OR2AS2P, RP5-859I17.3, MAS1LP2, PRELID3BP2, MRPS36P5, PUDPP1, RNF19BPX, RP11-585K6.2, AE000659.41, RP11-101B14.4, RP3-377O6.2, NOTCH2P1, RP11-325L12.3, VN1R40P, CTA-313A17.5, CTA-125H2.3, RP11-432M8.20, CDY14P, CDY23P, MTND3P24, RP11-245G13.1, MTND1P30, RP11-651H2.1, MTCO2P23, DEFB136,
OR8B3, RP11-294C11.7, OR1I1, NUTF2P8, RNASE12, AC092570.4, RP11-536C10.19, OR13D2P, RPL12P36, CES1P2, VN1R79P, TRAV35, AC092106.2, RP13-644M16.4, TRGJP1, RP11-137D19.1, HMGB1P18, AP000351.4, KRTAP19-9P, SSX14P, MTCO2P33, ATP5MGP5, IFNL1, RP3-491M17.1, NDUFB4P7,
RP11-578F21.6, APOOP2, CLUHP11, DDX43P2, RPL21P66, RP11-670N15.2, TSPAN16, RP5-879K22.1, RP11-512N21.1, EIF4A2P5, RP11-1267H10.4, MS4A6E, RPL12P46, OR4R3P, PPBP, PRG3, RFPL4AP7, AC012075.1, HMGB1P38, RXFP2, NPM1P51, CTD-3073N11.5, MTCO1P54, TRAV10, RAB11AP2,
RP11-332E19.1, OSBPL9P1, FXNP1, OR2W5, OR7E37P, RP11-42L13.3, RP11-552J9.11, OR13Z2P, OR4A6P, GRPEL2P3, RP11-344G13.2, RP11-603B13.1, ABCB10P1, RP11-74M13.5, ACCSL, MEP1AP4, CTD-2593A12.3, AQP2, RP11-80F22.16, AK6P1, RP11-692E14.1, BX682235.1, SASH3, TMCC1P1, OR5M12P,
SLC6A21P, RPIAP1, IGLVVI-25-1, AC009500.2, RAC1P3, RP13-77O11.12, TXNP5, TAS2R41, KRT84, RP11-360A9.3, TRBV5-2, OR2AH1P, AC008984.7, CTSLP8, GOLGA6L11P, TOMM22P1, RP3-340H11.2, BPIFB2, HMGN2P31, RPS29P28, SNURFL, OR5BA1P, SLC35G4, RP11-513D4.3, CLECL1,
RP11-359H3.4, RP11-25C15.1, OR7E87P, AZGP1P1, AC011999.1, OR6R1P, CALR4P, TREML4, RP1-272E8.2, IGKV2OR2-1, GEMIN2P1, CENPUP2, RAC1P6, OR8H3, OR5AN1, HNF4GP1, TACC1P1, RP11-744K17.8, RP11-497J7.4, GAS2L2, OR6C5P, OR52A5, IGKV3D-11, UGT2B25P, BPIFA2,
OR5K4, MTND6P33, TRBV7-6, TULP3P1, RP11-200A13.1, MTND3P12, OR2AS1P, RP11-432M8.1, IL9RP2, KRTAP20-2, RP5-901A4.4, RP11-513D4.1, RP11-281O15.2, RP4-666O22.3, AP000648.3, BMS1P11, RP11-184I16.3, RP11-419L20.2, SPATA16, IFNA4, CPN1, RP11-74M13.6, LARP7P1, FANCD2P2, AC005014.5,
HMGB3P3, OR2L2, OR10V1, RANP9, PRAMEF5, SLC67A1-AS, OR10AB1P, WBP1LP1, USP17L18, RP11-267C16.2, OR8U3, SDR42E1P4, QTRT1P1, TRIM51DP, IGKV3OR22-2, SNRPD2P2, OR11H6, MTND4LP18, DEFB121, OR2T29, RP11-313I2.6, OR2M1P, NDUFB4P11, KB-1907C4.2, BMX

Transcription factor: NPAS4 (neuronal PAS domain protein 4)
